Gene set: Monotonic Speech
Species: Homo sapiens
Database: Harmonizome dataset DisGeNET Gene-Phenotype Associations
Link: https://www.disgenet.org/browser/0/1/0/C4531121
Set type: phenotype
Association: gene-phenotype associations curated from genetic association studies
Measurement: genetic association by data aggregation from genome-wide association and other genetic association studies

Genes (9):
- EIF4G1 (eukaryotic translation initiation factor 4 gamma 1)
- CWF19L1 (CWF19 like cell cycle control factor 1)
- VPS35 (VPS35 retromer complex component)
- DNAJC13 (DnaJ heat shock protein family (Hsp40) member C13)
- LRRK2 (leucine rich repeat kinase 2)
- SNCA (synuclein alpha)
- GIGYF2 (GRB10 interacting GYF protein 2)
- GBA1 (glucosylceramidase beta 1)
- FBXO7 (F-box protein 7)
